Organism: Mus musculus
Source: miEAA, NPInter mature

microRNAs (1):
- mmu-miR-6240

microRNA set: Tbc1d25
